GO term: peptide chain release factor N(5)-glutamine methyltransferase activity
Species: Drosophila melanogaster
Database: Gene Ontology annotations
Description: Catalysis of the reaction: L-glutaminyl-[peptide chain release factor] + S-adenosyl-L-methionine = N(5)-methyl-L-glutaminyl-[peptide chain release factor] + S-adenosyl-L-homocysteine + H+.
Identifier: GO:0102559
Parent terms: is a protein-glutamine N-methyltransferase activity
Aspect: molecular function
Evidence codes: IEA electronic annotation; ISS sequence or structural similarity

Genes annotated directly (1):
- HemK1 (HemK methyltransferase 1): enables, IEA; ISS
